# GO0000165 mapk cascade

Organism: Mus musculus
Source: miEAA, miRWalk GO mature

microRNAs (42):
- mmu-let-7c-5p
- mmu-miR-351-5p
- mmu-miR-124-3p
- mmu-miR-451a
- mmu-miR-128-3p
- mmu-miR-7b-5p
- mmu-miR-297a-5p
- mmu-miR-340-5p
- mmu-miR-34b-5p
- mmu-miR-205-5p
- mmu-miR-214-3p
- mmu-miR-136-5p
- mmu-miR-709
- mmu-miR-149-5p
- mmu-miR-17-5p
- mmu-miR-24-3p
- mmu-miR-199a-3p
- mmu-miR-30e-5p
- mmu-let-7b-5p
- mmu-miR-26a-5p
- mmu-miR-23a-3p
- mmu-miR-541-5p
- mmu-miR-137-3p
- mmu-miR-425-5p
- mmu-miR-19b-3p
- mmu-miR-324-3p
- mmu-miR-449a-5p
- mmu-miR-107-3p
- mmu-miR-92a-3p
- mmu-miR-15a-5p
- mmu-miR-758-3p
- mmu-miR-103-3p
- mmu-miR-223-3p
- mmu-miR-301b-3p
- mmu-miR-125b-5p
- mmu-miR-181a-5p
- mmu-miR-27b-3p
- mmu-miR-298-5p
- mmu-miR-9-5p
- mmu-miR-122-5p
- mmu-mir-483
- mmu-miR-1a-3p
